Organism: Rattus norvegicus
Source: Rat Genome Database disease ontology annotations
Further genes annotated only to more specific terms: 1135
Evidence codes: IEP expression pattern; ISO sequence orthology

Genes annotated directly (667):
- Chd6: ISO from CTD PMID:29610475
- Bsg: ISO PMID:16627983
- Mxi1: ISO from CTD
- Polk: ISO from CTD PMID:26046662
- Ddr1: ISO from CTD PMID:24763052
- Egfr: ISO from CTD PMID:15302576
- Sod2: ISO from CTD PMID:12592389; ISO PMID:15512801
- Esr2: ISO from CTD PMID:15046698 | disease progression, ISO PMID:17908481
- Erg: ISO from CTD PMID:17173048
- Rgmb (repulsive guidance molecule BMP co-receptor b): ISO from CTD PMID:29662167
- Pard3: ISO from CTD PMID:28319090
- Ssbp2: ISO from CTD PMID:18559593
- Gcnt1: ISO from CTD PMID:15882971
- Top2a: ISO from CTD PMID:17363613
- Cdk1: ISO PMID:17460776; ISO PMID:17575168
- Msh3: ISO from CTD PMID:18355840
- Arid2 (AT-rich interaction domain 2): ISO from CTD PMID:29610475
- Il18 (interleukin 18): ISO from CTD PMID:17688413
- Ivns1abp: ISO from CTD PMID:19208208
- Hoxb13: ISO from CTD PMID:23104005
- Dnmt3b: ISO from CTD PMID:16012746
- Kmt2d (lysine methyltransferase 2D): ISO from CTD PMID:29610475
- Klk1c10: ISO from CTD PMID:12644816
- Rnf43 (ring finger protein 43): ISO from CTD PMID:29610475
- Anxa4: ISO from CTD PMID:17013881
- Fgf6: ISO PMID:10945637
- Igsf5: ISO from CTD PMID:17013881
- Slc39a1: ISO from CTD PMID:16700911
- Cyp11b3: ISO from CTD PMID:25735316
- Nol8: ISO from CTD PMID:30125550
- Erbb2: ISO from CTD PMID:11222871
- Celf2: ISO from CTD PMID:28319090
- Erf: ISO from CTD PMID:29610475
- Ints4: ISO from CTD PMID:24763052
- Brca2: ISO from CTD PMID:29610475
- Gadd45a: ISO from CTD PMID:19190346
- Cdk2ap2: ISO from CTD PMID:17013881
- P4hb: ISO from CTD PMID:17013881
- Litaf: ISO from CTD PMID:29845714
- Keap1: ISO from CTD PMID:24763052
- Map3k7: ISO from CTD PMID:17199135
- Ppl: ISO from CTD PMID:29610475
- Macir: ISO from CTD PMID:30705370
- Erp29 (endoplasmic reticulum protein 29): ISO from CTD PMID:17013881
- Bmp7: ISO from CTD PMID:17013881
- Atf3: ISO from CTD PMID:16516039
- Sult1a1: ISO from CTD PMID:14973106; ISO PMID:18368507
- Gpx3: ISO from CTD PMID:17804715
- Samd9: ISO from CTD PMID:29610475
- Ercc1: disease progression, ISO PMID:22212909
- Vps52: ISO from CTD PMID:24763052
- Brpf1: ISO from CTD PMID:29610475
- Ephx1: ISO from CTD PMID:17919073
- Sdf2l1: ISO from CTD PMID:17013881
- Cyp2d4: ISO from CTD PMID:17013881
- M6pr: ISO from CTD PMID:17199135
- Tpd52 (tumor protein D52): ISO from CTD PMID:17875733
- Rasd1: ISO from CTD PMID:17013881
- Fgf8: ISO PMID:11406643 | disease progression, ISO PMID:10343609; ISO PMID:12778074
- Braf: ISO from CTD PMID:25735316
- Ldah: ISO from CTD PMID:20676098
- Prnp: ISO from CTD PMID:17199135
- Cyp3a9: ISO from CTD PMID:18306354
- Ace: ISO from CTD PMID:17465223
- Rras: ISO from CTD PMID:17013881
- Foxa3: ISO from CTD PMID:22919386
- Adamts8: ISO from CTD PMID:29610475
- Npr3: ISO from CTD PMID:19208208
- Cldn3: ISO from CTD PMID:17013881
- Tlr4: ISO from CTD PMID:17301271
- Fgf10: ISO from CTD PMID:21743467
- Brca1: ISO from CTD PMID:17585057
- Birc5: ISO from CTD PMID:29541389
- Etv1: ISO from CTD PMID:17173048
- Phb1: ISO PMID:18384941
- Tom1l1: ISO from CTD PMID:17013881
- Rad23b (RAD23 nucleotide excision repair protein B): ISO from CTD PMID:19208208
- Bap1: ISO from CTD PMID:25231345
- Arid4a: ISO from CTD PMID:29610475
- Myh14: ISO from CTD PMID:17013881
- Mt2: ISO from CTD PMID:16574721
- Atm: ISO PMID:14983937; ISO from CTD PMID:17502119
- Wac: ISO from CTD PMID:28319090
- Ahcyl2: ISO from CTD PMID:24763052
- Elac2: ISO from CTD PMID:16114055
- Mad1l1: ISO from CTD
- Jak2: ISO from CTD PMID:17199135
- Eif2ak2: ISO from CTD PMID:17199135
- Adam9: ISO from CTD PMID:17018608
- Clic4: ISO from CTD PMID:17199135
- Fbxo44: ISO from CTD PMID:17199135
- Arhgef5: ISO from CTD PMID:17013881
- Jak1: ISO from CTD PMID:29610475
- Igf1: IEP PMID:19171036; ISO from CTD PMID:16465378
- Klk5: ISO from CTD PMID:16517595
- Ins2: ISO from CTD PMID:12610512
- Jmjd6: ISO from CTD PMID:30619488
- Hnf1b: ISO from CTD PMID:18264096
- Prkcz: ISO from CTD PMID:16931574
- Ei24: ISO from CTD PMID:17013881
- Irs1 (insulin receptor substrate 1): ISO from CTD PMID:15678496
- Nqo1: ISO from CTD PMID:17507624
- Lpl: ISO from CTD PMID:15386377
- Pdzk1: ISO from CTD PMID:17013881
- Trpm4: ISO from CTD PMID:29610475
- Rnf31: ISO from CTD PMID:29610475
- Fgfr4: ISO from CTD PMID:15448004
- Gsk3b: ISO from CTD PMID:16421604
- Kdelr1: ISO from CTD PMID:17013881
- Nbn: ISO from CTD PMID:14973119
- Mapk9: ISO from CTD PMID:32512071
- Tjp3: ISO from CTD PMID:17013881
- Gstt1: ISO from CTD PMID:11275366
- Shbg: ISO from CTD PMID:17220347
- Pcdh8: ISO from CTD PMID:19208208
- Btg2: ISO PMID:11470758
- Pml: ISO from CTD PMID:29335545
- Wnt10b: ISO from CTD PMID:27415467
- Tbx3: ISO from CTD PMID:29662167
- Akr1c3: ISO from CTD PMID:17507624
- Pik3r2: ISO from CTD PMID:29610475
- Tbc1d2: ISO from CTD PMID:29610475
- Tbxas1 (thromboxane A synthase 1): ISO from CTD PMID:22919386
- Srd5a1: ISO PMID:17707058; ISO from CTD PMID:18500220
- Ezr: ISO from CTD PMID:17013881
- Atp7b: ISO from CTD PMID:25320179
- Hmox1: ISO from CTD PMID:25246272
- Ptrh2: ISO from CTD PMID:17199135
- Map2k1: ISO from CTD PMID:32512071
- Rag1: ISO from CTD PMID:29610475
- Qars1: ISO from CTD PMID:17013881
- Ctsd: ISO from CTD PMID:17013881
- Il1rn: ISO from CTD PMID:16106254
- Ugt2b1: ISO from CTD PMID:17826523
- Slc30a4 (solute carrier family 30 member 4): disease progression, ISO PMID:12955079
- Prrx1: ISO from CTD PMID:19208208
- Rprd2: ISO from CTD PMID:29610475
- Kat6a: ISO from CTD PMID:29662167
- Anxa1: ISO from CTD PMID:17566973
- Tirap: ISO from CTD PMID:16284379
- Folh1: ISO from CTD PMID:18247401
- Mybbp1a: ISO from CTD PMID:29610475
- Itgb3: ISO from CTD PMID:16158739
- Igf2r: ISO from CTD PMID:29610475
- Cryab: ISO from CTD PMID:17199135
- Zbtb7a: ISO from CTD PMID:23727861
- Id3: ISO from CTD PMID:17199135
- Casz1: ISO from CTD PMID:29662167
- Flt1: ISO PMID:10475375; ISO PMID:12824880
- Ralbp1: ISO from CTD PMID:17013881
- Hoxd3: ISO from CTD PMID:19283074
- Nedd4: ISO PMID:17726579
- Capns1: ISO from CTD PMID:17013881
- Cyp1b1: ISO from CTD PMID:17704407
- Terc: ISO from CTD PMID:16520278
- Tmsb4x: ISO from CTD PMID:17916567
- Pdp1: ISO from CTD PMID:29335542
- Camkk2 (calcium/calmodulin-dependent protein kinase kinase 2): ISO from CTD PMID:28634229
- Cldn9: ISO from CTD PMID:17013881
- Zic2: ISO from CTD PMID:17173048
- Rfk: ISO from CTD PMID:21308351
- Xpo1: ISO from CTD PMID:29610475
- Grb7: ISO from CTD PMID:17013881
- Med12: ISO from CTD PMID:22610119
- Arg2: ISO from CTD PMID:23424623
- Ttc9c: ISO from CTD PMID:17013881
- Usp7: ISO from CTD PMID:29610475
- Hbg1: ISO from CTD PMID:19208208
- Smarca4: ISO PMID:17075831; ISO from ClinVar PMID:25741868
- Setd2 (SET domain containing 2, histone lysine methyltransferase): ISO from CTD PMID:29610475
- Akt2: ISO from CTD PMID:33129824
- Myc: ISO from CTD PMID:17173048
- Selenos: ISO from CTD PMID:17013881
- Rassf1: ISO PMID:17325427
- Dab2ip: ISO from CTD PMID:18073375
- Ezh2: ISO from CTD PMID:17003774
- Txndc5: ISO from CTD PMID:17199135
- Stat3: ISO from CTD PMID:14975756; ISO PMID:18317887
- Sp5: ISO from CTD PMID:17013881
- Hoxb9: ISO from CTD PMID:27182052
- Map2k4: ISO PMID:17577251 | disease progression, ISO PMID:11306453; ISO PMID:16322247
- Igfbp7: ISO from CTD PMID:12592389
- Slc31a1: ISO from CTD PMID:25320179
- Senp6: ISO from CTD PMID:29662167
- Calr: ISO from CTD PMID:17566973
- Pms1: ISO from CTD PMID:29610475
- Dcaf6: ISO from CTD PMID:24763052
- Smarcad1: ISO from CTD PMID:29610475
- Robo2: ISO from CTD PMID:29662167
- Cdc27: ISO from CTD PMID:29610475
- Traf1: ISO from CTD PMID:17013881
- Hsd3b1: ISO from CTD PMID:17826523
- Mme: ISO from CTD PMID:17173048
- Xrcc1: ISO from CTD PMID:16406883
- Ret: ISO from ClinVar PMID:24033266
- Alox5: ISO from CTD PMID:30258081
- Dnajc10: ISO from CTD PMID:17013881
- Pds5a: ISO from CTD PMID:29610475
- Msr1: ISO from CTD PMID:16998812
- Nagk: ISO from CTD PMID:17013881
- Foxc1 (forkhead box C1): ISO from CTD PMID:17199135
- Gstk1 (glutathione S-transferase kappa 1): ISO from CTD PMID:17013881
- Parp1: ISO from CTD PMID:15342424
- Cnot3: ISO from CTD PMID:29610475
- Ar: ISO from CTD PMID:11742035 | onset, ISO PMID:17906287
- Emp1: ISO from CTD PMID:17199135
- Esr1: ISO from CTD PMID:16220300
- Dcxr: ISO from CTD PMID:17013881
- Slc22a3: ISO from CTD PMID:17173048
- Hsp90b1: ISO from CTD PMID:17566973
- Cul3: ISO from CTD PMID:29610475
- Ndst2 (N-deacetylase and N-sulfotransferase 2): ISO from CTD PMID:29610475
- Alad: ISO from CTD PMID:24500903
- Cdh12: ISO from CTD PMID:29662167
- Ncoa2: ISO from CTD PMID:12237244; ISO PMID:23759327
- Gja1: ISO from CTD PMID:17199135
- Atr: ISO from CTD PMID:25415046
- Adi1: ISO from CTD PMID:17786183
- Chek2: ISO from CTD PMID:12533788
- Serpinf1: ISO from CTD PMID:21671747 | treatment, ISO PMID:20360944
- Lep (leptin): ISO from CTD PMID:15042602
- Ppfibp2: ISO from CTD PMID:26443449
- Srd5a2: ISO from GAD PMID:15118671; ISO from CTD PMID:16998812
- Ehf: ISO from CTD PMID:17013881
- Crebbp: ISO from CTD PMID:15378487
- Tgfb1: ISO from CTD PMID:15159307
- Bcas1: ISO from CTD PMID:15583422
- Itsn1: ISO from CTD PMID:29610475
- B4galt4: ISO from CTD PMID:17013881
- Mmp9: ISO from CTD PMID:16606632
- Sf3b1: ISO from CTD PMID:29610475
- Antxr2: ISO from CTD PMID:29662167
- Mtap: ISO from CTD PMID:21716162
- Mre11: ISO from CTD PMID:29610475
- U2af1: ISO from CTD PMID:29610475
- Psca: ISO from CTD PMID:16015594
- Azgp1: ISO from CTD PMID:17173048
- Vav3: ISO from CTD PMID:17909013
- Aurkb: ISO PMID:16707419
- Il6: ISO from CTD PMID:15672864
- Nat1: ISO from CTD PMID:12618593
- Fas: ISO PMID:18265979
- Dnase1l2: ISO from CTD PMID:17013881
- Dhdh: ISO from CTD PMID:21716162
- Rpn2: ISO from CTD PMID:17013881
- Cbx1: ISO from CTD PMID:17199135
- Hsd17b3: ISO from CTD PMID:12210481
- Tpbg: ISO from CTD PMID:17013881
- Serpine1: ISO from CTD PMID:16172807
- Gnmt: ISO from CTD PMID:17332283
- Hsd17b1: ISO from CTD PMID:17507624
- Map3k1: ISO from CTD PMID:29662167
- Vcp: ISO from CTD PMID:29693262
- Prkacb: ISO from CTD PMID:16949795
- H2bc8: ISO from CTD PMID:19208208
- Mbd2: ISO from CTD PMID:17013881
- Nkx3-1: ISO from CTD PMID:16817226
- Gdf15: ISO from CTD PMID:16775185
- Nfe2l2: ISO from CTD PMID:20124447
- Gsto1: ISO from CTD PMID:17013881
- Ptprk (protein tyrosine phosphatase, receptor type, K): ISO from CTD PMID:17013881
- Tpp1: ISO from CTD PMID:17013881
- Map2k6: ISO PMID:17577251; ISO from CTD PMID:32512071
- Creg1: ISO from CTD PMID:17013881
- Calca: ISO from CTD PMID:16222118
- Aaas: ISO from CTD PMID:24763052
- Ndst4: ISO from CTD PMID:29662167
- Dhx30 (DExH-box helicase 30): ISO from CTD PMID:29610475
- Eps8l3: ISO from CTD PMID:19223546
- Tbl1xr1: ISO from CTD PMID:29662167
- Mif: ISO from CTD PMID:17728788
- Mtor: ISO from CTD PMID:33129824
- Pawr: ISO from CTD PMID:15877079
- Nat2: ISO from CTD PMID:12618593
- Stx4: ISO from CTD PMID:17013881
- Ncor2: ISO PMID:23759327
- Prss2: ISO PMID:8621252
- Mbd1: ISO from CTD PMID:29610475
- Spen: ISO from CTD PMID:29610475
- Mmp13: ISO from CTD PMID:15138554
- Raf1: ISO from CTD PMID:32512071
- Zfand5: ISO from CTD PMID:17199135
- Ehhadh: ISO from CTD PMID:29610475
- Sesn3: ISO from CTD PMID:24763052
- Rlim: ISO from CTD PMID:19208208
- Psmc3ip (PSMC3 interacting protein): ISO from CTD PMID:17013881
- Gng5: ISO from CTD PMID:17013881
- Aurka: ISO PMID:15754349; ISO PMID:16707419; ISO from CTD PMID:17898866
- Arid1a: ISO from CTD PMID:29610475
- Clptm1l: ISO from CTD PMID:19151717
- Pvr: ISO from CTD PMID:30614027
- Il6st: ISO from CTD PMID:29610475
- Uck2 (uridine-cytidine kinase 2): ISO from CTD PMID:24763052
- Il2: ISO from CTD PMID:17115417
- Bglap: ISO from CTD PMID:14666681
- Tmf1: ISO from CTD PMID:19208208
- Map2k5: ISO from CTD PMID:32512071
- Prss1 (serine protease 1): ISO PMID:8621252
- Acrbp: ISO from CTD PMID:17013881
- Dnajc3: ISO from CTD PMID:17013881
- Sult2a1: ISO from CTD PMID:21716162
- Tp63: ISO PMID:17189982; ISO PMID:17982114; ISO from CTD PMID:22581815
- Lrp2: ISO from CTD PMID:22919386
- Timp4: ISO PMID:16940965; ISO from CTD PMID:17013881
- Nipal3: ISO from CTD PMID:17173048
- Cyp3a2: ISO from CTD PMID:15496535
- Apc: ISO from CTD PMID:17363566
- Dag1: ISO from CTD PMID:17013881
- Dnmt1: ISO PMID:20584988; ISO from CTD PMID:22581815 | treatment, ISO PMID:24038143
- Enpp5: ISO from CTD PMID:17013881
- Ldhb: ISO from CTD PMID:17566973
- Tnfrsf11a (TNF receptor superfamily member 11A): ISO PMID:18317887
- Cryl1: ISO from CTD PMID:17013881
- Cav1: ISO PMID:11751529; ISO from CTD PMID:15948133 | disease progression, ISO PMID:17786030
- Msmb: ISO from CTD PMID:17013881
- Wnt11 (Wnt family member 11): disease progression, ISO PMID:15520198
- Baz2a: ISO from CTD PMID:25485837
- St14: ISO from CTD PMID:17013881; ISO PMID:18813126
- Spock1: ISO from CTD PMID:17929269
- Klf6: ISO from CTD
- Tnfrsf21: ISO from CTD PMID:11753679
- Stat5b: ISO PMID:14695191
- Anxa3: ISO from CTD PMID:17013881
- Pthlh: ISO from CTD PMID:16243370
- Mlh1: ISO from CTD PMID:15583422
- Gstp1 (glutathione S-transferase pi 1): ISO from CTD PMID:11196146
- Mycl: ISO from CTD PMID:26005866
- Hsp90ab1: ISO from CTD PMID:17566973
- Ncoa1: ISO from CTD PMID:12237244
- Rnase4: ISO from CTD PMID:17013881
- Uxt: ISO from CTD PMID:19318562
- Abo: ISO from CTD PMID:17013881
- Ucp3: ISO from CTD PMID:22919386
- Ghr: ISO from CTD PMID:17220348
- Ppp2r2a: ISO from CTD PMID:29662167
- Cnn3: ISO from CTD PMID:17013881
- Olfm1: ISO from CTD PMID:19208208
- Zfp36l2: ISO from CTD PMID:17199135
- Tpd52l1: ISO from CTD PMID:17013881
- Mc2r: ISO from CTD PMID:17013881
- Vim: ISO from CTD PMID:17566973
- Nos3: ISO from CTD PMID:12429631
- Fbln1: ISO from CTD PMID:17929269
- Cd9: ISO from CTD PMID:17013881
- Cyp2c11: ISO from CTD PMID:21716162
- Tpt1: ISO from CTD PMID:17199135
- Muc4: ISO from CTD PMID:17013881
- Ssr2 (signal sequence receptor subunit 2): ISO from CTD PMID:17013881
- Tyms: ISO from CTD PMID:15999119
- Alox12b: ISO from CTD PMID:30258081
- Bcl2 (BCL2, apoptosis regulator): ISO from CTD PMID:16733517; ISO PMID:18317887
- Greb1: ISO from CTD PMID:16496412
- Ctbp2: ISO from CTD PMID:18264096
- Cst6: ISO from CTD PMID:19503093
- Chst14: ISO from CTD PMID:27415467
- Ercc2: ISO from CTD PMID:17695467
- Ppara: ISO from CTD PMID:22919386
- Wwp1: ISO PMID:17726579
- Apex1: ISO PMID:11309329; ISO from CTD PMID:16406883 | susceptibility, ISO PMID:16406883
- Pax6 (paired box 6): ISO from CTD PMID:29610475
- Matn4 (matrilin 4): ISO from CTD PMID:29610475
- Manf: susceptibility, ISO PMID:8971156
- Rpl11: ISO from CTD PMID:29662167
- Setdb1: ISO from CTD PMID:29610475
- Cdkn1b: ISO from CTD PMID:12727815; ISO PMID:18006855 | severity, ISO PMID:18415709
- Nucb2: ISO from CTD PMID:17013881
- Zbtb20: ISO from CTD PMID:28319090
- Ache: ISO from CTD PMID:20356562
- Il27: ISO from CTD PMID:21801027
- Tlr6: ISO from CTD PMID:16537705
- Ahr: ISO from CTD PMID:20140206
- Serpinb10: ISO from CTD PMID:16172807
- Ndrg1: ISO from CTD PMID:15341671
- Tnfrsf10b: ISO from CTD PMID:17199135
- Stard3: ISO from CTD PMID:17013881
- Tlr5: ISO from CTD PMID:16284379
- Ccnd2: ISO from CTD PMID:17016690
- Galnt3: ISO from CTD PMID:17013881
- Foxo1: ISO from CTD PMID:29662167
- Cyp3a18: ISO from CTD PMID:15894682
- Eaf2 (ELL associated factor 2): ISO from CTD PMID:20564326
- Serpina3n: ISO from CTD PMID:18383875
- Sbp: ISO from CTD PMID:17013881
- Tet2: ISO from CTD PMID:23593118
- Egf: ISO from CTD PMID:16340751
- Pten: ISO PMID:11175795; ISO from CTD PMID:16421604; ISO PMID:16847462; 3 more | disease progression, ISO PMID:11854455
- Foxp4: ISO from CTD PMID:20676098
- Nr3c1: ISO from CTD PMID:17199135
- Hsd3b2: ISO from CTD PMID:17823934
- Herpud1: ISO from CTD PMID:17013881
- Dot1l: ISO from CTD PMID:32814769
- Egr1: ISO from CTD PMID:16552752
- Erbb3: ISO from CTD PMID:17634423
- Nrp1: ISO from CTD PMID:17013881
- Tst: ISO from CTD PMID:17013881
- Sult2b1: ISO from CTD PMID:21716162
- Lifr: ISO from CTD PMID:19208208
- Cenpf: ISO from CTD PMID:29581250
- Smad4: disease progression, ISO PMID:15042598
- Ncoa7: ISO from CTD PMID:29662167
- Steap4: ISO from CTD PMID:25320179
- Plaur: ISO from CTD PMID:15302576
- Nox3 (NADPH oxidase 3): ISO from CTD PMID:29610475
- Mthfr: ISO from CTD PMID:17967524
- Hpn: ISO from CTD PMID:15583422
- Eif3h: ISO from CTD PMID:14997205
- Ash1l: ISO from CTD PMID:29662167
- Hmgb2: ISO from CTD PMID:29877212
- Akap13 (A-kinase anchoring protein 13): ISO from CTD PMID:28319090
- Aoc1: ISO PMID:16895983
- Adrb2: ISO from CTD PMID:18454446
- Ngfr: ISO from CTD PMID:17409433
- Lamb2: ISO from CTD PMID:17013881
- Surf4: ISO from CTD PMID:17013881
- Pdzk1ip1: ISO from CTD PMID:17013881
- Ptprc: ISO from CTD PMID:29610475
- Eif3a: ISO from CTD PMID:17013881
- Uty: ISO PMID:24200674
- Ggt1: ISO from CTD PMID:17013881
- Creb3l4: ISO from CTD PMID:27415467
- Podxl: ISO from CTD PMID:16434482
- Cdh13: ISO from CTD PMID:17288544
- Prdx2: ISO from CTD PMID:17566973
- Col5a1: ISO from CTD PMID:29610475
- Chuk: ISO PMID:18317887
- Hdac6: ISO from CTD PMID:24763052
- Rec8: ISO from CTD PMID:17013881
- Rps19: ISO from CTD PMID:17199135
- Ncoa3: ISO from CTD PMID:11927493
- Selenop: ISO from CTD PMID:12235003
- Cd276: ISO from CTD PMID:30614027
- Pdia3: ISO from CTD PMID:17566973
- Slc4a2: ISO from CTD PMID:29610475
- Flt3: ISO PMID:10786663
- Abcg5: ISO from CTD PMID:22919386
- Vegfa: ISO from CTD PMID:12893367
- Chd1: ISO from CTD PMID:29610475
- Cdkn2a_v2: disease progression, ISO PMID:16799475
- Pgam2: ISO from CTD PMID:17013881
- Chd7: ISO from CTD PMID:29610475
- Sil1: ISO from CTD PMID:17013881
- Diablo: ISO from CTD PMID:17718901
- Serinc3: ISO from CTD PMID:17013881
- Umps: ISO from CTD PMID:15999119
- Jazf1: ISO from CTD PMID:18264096
- Plek2: ISO from CTD PMID:17013881
- Stard10: ISO from CTD PMID:17013881
- Map2k3: ISO from CTD PMID:32512071
- Aloxe3: ISO from CTD PMID:22919386
- Andpro: ISO from CTD PMID:19208208
- B2m: ISO from CTD PMID:17404077
- Cchcr1: ISO from CTD PMID:21743467
- Lpar1: ISO from CTD PMID:16809448
- Col15a1: ISO from CTD PMID:29610475
- Insr (insulin receptor): ISO PMID:18042933
- Prss8 (serine protease 8): ISO PMID:12518323; ISO from CTD PMID:16541421 | disease progression, ISO PMID:11173941
- Areg: ISO PMID:14716741
- Pde4d: ISO from CTD PMID:16740699
- Spon2: ISO from CTD PMID:19208208
- Rnf130 (ring finger protein 130): ISO from CTD PMID:17013881
- Tgfa: ISO from CTD PMID:17136230
- Brd4: ISO from CTD PMID:24763052
- Ogg1: ISO from CTD PMID:11956079
- Spata18: ISO from CTD PMID:29610475
- Chd3: ISO from CTD PMID:29610475
- Col5a3 (collagen type V alpha 3 chain): ISO from CTD PMID:29610475
- Mdm2: ISO from CTD PMID:20875869
- Klf15: ISO from CTD PMID:17013881
- Vip: ISO from CTD PMID:19189304
- Wasf3: ISO from CTD PMID:29610475
- Amacr: ISO from CTD PMID:17173048; ISO PMID:20003233
- Faf2 (Fas associated factor family member 2): ISO from CTD PMID:17199135
- Ghrhr: disease progression, ISO PMID:15870705
- Acvr2a: ISO PMID:16337854
- Sirt1: ISO from CTD PMID:21062352
- Cyp17a1: ISO from CTD PMID:15538743
- Hao1: ISO from CTD PMID:17013881
- Golga4: ISO from CTD PMID:17013881
- Foxa1: ISO from CTD PMID:22610119
- Acp3: ISO PMID:15240830
- Epcam: ISO from CTD PMID:17013881
- Txnrd2: ISO from CTD PMID:21716162
- Ptgs2: ISO from CTD PMID:10753955; ISO PMID:18468781 | severity, ISO PMID:18242387
- Hdac1: ISO PMID:15042618; ISO PMID:18212746
- Zfp292: ISO from CTD PMID:29610475
- Tap1: ISO from CTD PMID:29610475
- Itsn2: ISO from CTD PMID:29610475
- Cdh1: ISO from CTD PMID:16813949
- Tceal7: ISO from CTD PMID:19208208
- Etv5: ISO from CTD PMID:27783944
- Etv3: ISO from CTD PMID:29610475
- Pigp: ISO from CTD PMID:24763052
- Il24: ISO from CTD PMID:14678967
- Mir106a: ISO from CTD PMID:29845714
- Unc13d: ISO from CTD PMID:29610475
- Emp3: ISO from CTD PMID:15583422
- Casp3: ISO PMID:18063461
- Cdc25b: ISO from CTD PMID:39180863
- Bnip3: ISO from CTD PMID:18163427
- Ctla4 (cytotoxic T-lymphocyte-associated protein 4): ISO PMID:9223321
- Csf1r: ISO PMID:12381783
- Uso1 (USO1 vesicle transport factor): ISO from CTD PMID:17013881
- Lamc1: ISO from CTD PMID:17199135
- Cyp1a1: ISO from CTD PMID:11275366
- Pik3cb (phosphatidylinositol-4,5-bisphosphate 3-kinase, catalytic subunit beta): ISO from CTD PMID:29610475
- Ppp3ca: ISO from CTD PMID:17199135
- Csrp1: ISO from CTD PMID:17199135
- Sox2: ISO from CTD PMID:27415467
- Idh1: ISO from CTD PMID:29610475
- Zfhx3: ISO from CTD PMID:16637072
- Prkdc: ISO from CTD PMID:17196815
- Usp28: ISO from CTD PMID:29610475
- Bcar1: ISO from CTD PMID:29295717
- Aox1: ISO from CTD PMID:19208208
- Rpl10: ISO from CTD PMID:17013881
- Tcp1: ISO from CTD PMID:17566973
- Irak4: ISO from CTD PMID:16537705
- Rab4b: ISO from CTD PMID:17013881
- Cldn7: ISO from CTD PMID:17013881
- Smarca1: ISO from CTD PMID:29610475
- Tp53: ISO from GAD PMID:15118671; ISO from CTD PMID:16434975; ISO PMID:23759327
- Bad: ISO from CTD PMID:17542986; ISO PMID:17607361
- Thyn1: ISO from CTD PMID:17199135
- Grpr: ISO from CTD PMID:17204703
- Akt1: ISO from CTD PMID:15682402
- Defb1: ISO from CTD PMID:17013881
- Pak6: ISO from CTD PMID:18642328
- Nthl1: ISO from ClinVar PMID:28492532
- Patj: ISO from CTD PMID:17013881
- Mga: ISO from CTD PMID:29610475
- Cpne3: ISO from CTD PMID:18264096
- Phgdh: ISO from CTD PMID:17013881
- Igfbp6: ISO from CTD PMID:15846301
- Arl6ip1: ISO from CTD PMID:17199135
- Hnrnpk: disease progression, ISO PMID:22015967
- Onecut2: ISO from CTD PMID:29581250
- Hnrnph1: ISO from CTD PMID:17566973
- Agr2: ISO from CTD PMID:17013881
- Penk: ISO from CTD PMID:17199135
- Hras: ISO from CTD PMID:29610475
- Il17rd: ISO from CTD PMID:16474841
- Hif1a: ISO from CTD PMID:16205110
- Ccnh: ISO from CTD PMID:30705370
- Palb2 (partner and localizer of BRCA2): ISO from CTD PMID:29610475
- Tnfsf10 (TNF superfamily member 10): ISO from CTD PMID:16368536
- Erp44: ISO from CTD PMID:17013881
- Comt: ISO from CTD PMID:17013881
- Tcn2: ISO from CTD PMID:17013881
- Slc12a2: ISO from CTD PMID:17013881
- Tmod1: ISO from CTD PMID:17199135
- Map2k2: ISO from CTD PMID:32512071
- Rfx6: ISO from CTD PMID:24390282
- Fhit: ISO from CTD PMID:17548701
- Rnasel: ISO from CTD PMID:16114055
- Pik3cd: ISO from CTD PMID:17199135
- Kmt2c: ISO from CTD PMID:29610475
- Itpr1: ISO from CTD PMID:17199135
- Tgfbr2: ISO from CTD PMID:18381416
- Mbtps1: ISO from CTD PMID:17013881
- Acsl4: ISO from CTD PMID:17013881
- Atad3a: ISO from CTD PMID:21584487
- Cdkn2a: ISO PMID:17178860
- Stmn1: ISO from CTD PMID:17455228
- Jup: ISO from CTD PMID:17013881
- Cyp7b1 (cytochrome P450 family 7 subfamily B member 1): ISO from CTD PMID:17639508
- Icam1: ISO from CTD PMID:16606632
- Cbr1: ISO from CTD PMID:17013881
- Nppa: ISO from CTD PMID:18225537
- Rela: disease progression, ISO PMID:16278667
- Pitx3: ISO from CTD PMID:27415467
- Grhpr: ISO from CTD PMID:17013881
- Tmeff2: ISO from CTD PMID:23405127
- Plau: ISO from CTD PMID:11454671
- Adam28: ISO from CTD PMID:29662167
- Etv4: ISO from CTD PMID:17173048
- Gstcd: ISO from CTD PMID:21716162
- Nectin2: ISO from CTD PMID:30614027
- Rb1: ISO from CTD PMID:29610475
- Lrp1b: ISO from CTD PMID:29662167
- Faslg: ISO from CTD PMID:17875776
- Mir21: ISO from CTD PMID:23272133
- Naglu (N-acetyl-alpha-glucosaminidase): ISO from CTD PMID:17013881
- Met: ISO from CTD PMID:29610475
- Zbtb16: ISO from CTD PMID:24763052
- Gstm1: ISO from CTD PMID:11275366
- Robo1: ISO from CTD PMID:29662167
- Bmpr1b: ISO from CTD PMID:17013881
- Acsm3: ISO from CTD PMID:19208208
- Ccna2: severity, ISO PMID:16452231
- Kdm6a (lysine demethylase 6A): ISO from CTD PMID:29610475
- Cav2: ISO from CTD PMID:15583422
- Hpgd: ISO from CTD PMID:17013881
- Spp1: ISO PMID:15867270
- Nfic: ISO from CTD PMID:17199135
- Fzd4: ISO PMID:18068632
- Ctnnb1: ISO from CTD PMID:17363566; ISO PMID:17638904
- Ehbp1: ISO from CTD PMID:23593118
- Efemp2: ISO from CTD PMID:17929269
- Cdkn1a: ISO from CTD PMID:12727815
- Abr: ISO from CTD PMID:24763052
- Casp9: ISO from CTD PMID:17199135
- Jade2: ISO from CTD PMID:29610475
- Pkp3: ISO from CTD PMID:17013881
- Wnt4: ISO from CTD PMID:17013881
- Hmgn5: ISO from CTD PMID:22109888
- Asz1: ISO from CTD PMID:17013881
- Clu: ISO from CTD PMID:17148459
- Degs1: ISO from CTD PMID:17013881
- Cx3cl1: ISO from CTD PMID:17199135
- Il16: ISO from CTD PMID:18264096
- Sult1e1: ISO from CTD PMID:17013881
- Cxcl12: ISO from CTD PMID:17785557
- Spink1: ISO from CTD PMID:25735316
- Cdkn2a_v1: ISO PMID:16483154; ISO PMID:17178860 | disease progression, ISO PMID:16799475
- Spink5: ISO from CTD PMID:17013881
- Kras: ISO PMID:19117991; ISO from CTD PMID:29610475
- Fgf2 (fibroblast growth factor 2): ISO from CTD PMID:12644816
- Carm1: ISO PMID:15221992
- Hspa1b: ISO from CTD PMID:15764345
- Abcc4: ISO from CTD PMID:17003774
- Pdha1: ISO from CTD PMID:17013881
- Lmtk2: ISO from CTD PMID:18264097
- Kat5: ISO PMID:23056207
- Slc26a4 (solute carrier family 26 member 4): ISO from CTD PMID:17013881
- Vdr: ISO from CTD PMID:20347977
- Ccnd1: ISO from CTD PMID:17606477 | disease progression, ISO PMID:14968434
- Kmt2a: ISO from CTD PMID:29610475
- Slc5a5 (solute carrier family 5 member 5): ISO from CTD PMID:12489024
- Cdk12: ISO from CTD PMID:29610475
- Gucd1: ISO from CTD PMID:24763052
- Cyp2e1 (cytochrome P450, family 2, subfamily e, polypeptide 1): ISO from CTD PMID:12771559
- Gstm5: ISO from CTD PMID:14968442
- Pon1: ISO from CTD PMID:12783936
- Pik3r1: ISO from CTD PMID:29610475
- Xiap: severity, ISO PMID:18259199
- Paqr4: ISO from CTD PMID:27415467
- Ctsb: ISO from CTD PMID:19503093
- Tert: ISO from CTD PMID:19151717
- Zmym3: ISO from CTD PMID:24763052
- Bax: ISO from CTD PMID:17542986; ISO PMID:18317887
- Appl2: ISO from CTD PMID:17013881
- Il17rc: ISO from CTD PMID:17603628
- Igfbp3: ISO from CTD PMID:15318950
- Spop (speckle type BTB/POZ protein): ISO from CTD PMID:22610119
- Cyp2c6: ISO from CTD PMID:21716162
- Rxra: IEP PMID:15318950; ISO from CTD PMID:15318950
- Ncor1: ISO from CTD PMID:29610475
- Slc7a1: ISO from CTD PMID:11401523
- Rpl12: ISO from CTD PMID:17013881
- Gsta1: ISO from CTD PMID:15616829
- Mapk3 (mitogen activated protein kinase 3): ISO from CTD PMID:24763052
- Lzts1: ISO from CTD PMID:12377406
- Runx1: ISO from CTD PMID:17909013
- Ccne1: disease progression, ISO PMID:14968434
- Ewsr1: ISO from CTD PMID:27783944
- Fbln5: ISO from CTD PMID:17929269
- Map2k7: ISO PMID:17577251 | disease progression, ISO PMID:16322247
- Pgrmc1: ISO from CTD PMID:17199135
- Pik3ca: ISO from CTD PMID:17013881; ISO PMID:23759327
- Il10 (interleukin 10): ISO from CTD PMID:16284379
- Aldh1a2: ISO from CTD PMID:16166285
- Ciz1: ISO from CTD PMID:24763052
- Mpo: ISO from CTD PMID:21716162
- Cyp19a1: ISO from CTD PMID:16424004
- Stab2: ISO from CTD PMID:29610475
- Slc6a20a: ISO from CTD PMID:17013881
- Jun: ISO PMID:17634427 | disease progression, ISO PMID:17634427

Shown not to apply (2):
- Map2k6 : no association, ISO PMID:16322247
- Map3k7 : no association, ISO PMID:12967473

Disease: Prostatic Neoplasms
Tumors or cancer of the PROSTATE.
Identifier: DOID:9002304
Synonyms: prostate neoplasm; prostate neoplasms; prostatic neoplasm
Parent terms: is a prostate disease; is a Male Genital Neoplasms
Child terms with annotated genes: prostate cancer (1344)
